Organism: Homo sapiens
Source: Gene Ontology annotations
Aspect: cellular component
Evidence codes: IBA biological aspect of ancestor; IC inferred by curator; IDA direct assay; ISS sequence or structural similarity

Genes annotated directly (3):
- ACTG2 (actin gamma 2, smooth muscle): located in, ISS
- MYH7: is active in, IBA | located in, IDA PMID:19336582
- MYH8: is active in, IBA | located in, IC PMID:17041932

Genes annotated directly: is active in, IBA (14):
MYH3 MYH11 MYH7B MYH14 MYH13 MYH6 MYO18A MYO18B MYH10 MYH2 MYH1 MYH9 MYH4 MYH15

Further genes annotated to more specific terms (3):
- MYBPC3
- MYOM1 (myomesin 1)
- TRIM32 (tripartite motif containing 32)

GO term: myosin filament
A supramolecular fiber containing myosin heavy chains, plus associated light chains and other proteins, in which the myosin heavy chains are arranged into a filament.
Identifier: GO:0032982
Parent terms: is a supramolecular fiber
Child terms with annotated genes: striated muscle myosin thick filament (3); myosin II filament (3)
